Organism: Homo sapiens
Source: Enrichr library Rummagene transcription factors
Set type: gene sets mined from supplementary tables of open-access papers
Resource: https://rummagene.com/

Genes (59):
- NUP37 (nucleoporin 37)
- KPNA3 (karyopherin subunit alpha 3)
- TNPO3 (transportin 3)
- NUP54 (nucleoporin 54)
- NUTF2 (nuclear transport factor 2)
- IPO11 (importin 11)
- NUP58 (nucleoporin 58)
- NUP50 (nucleoporin 50)
- NUP210 (nucleoporin 210)
- RCC2 (regulator of chromosome condensation 2)
- NUP98 (nucleoporin 98 and 96 precursor)
- POM121C (POM121 transmembrane nucleoporin C)
- TNPO2 (transportin 2)
- RANBP2 (RAN binding protein 2)
- GLE1 (GLE1 RNA export mediator)
- XPO4 (exportin 4)
- IPO8 (importin 8)
- RANBP6 (RAN binding protein 6)
- NUP155 (nucleoporin 155)
- IPO4 (importin 4)
- NUP93 (nucleoporin 93)
- NXF2 (nuclear RNA export factor 2)
- NXF1 (nuclear RNA export factor 1)
- SNUPN (snurportin 1)
- POM121B (POM121 transmembrane nucleoporin B (pseudogene))
- IPO5 (importin 5)
- POM121 (POM121 transmembrane nucleoporin)
- NUP153 (nucleoporin 153)
- TPR (translocated promoter region, nuclear basket protein)
- NUP88 (nucleoporin 88)
- NUP42 (nucleoporin 42)
- NUP43 (nucleoporin 43)
- NUP205 (nucleoporin 205)
- NXT1 (nuclear transport factor 2 like export factor 1)
- RANGAP1 (Ran GTPase activating protein 1)
- NUP160 (nucleoporin 160)
- KPNA4 (karyopherin subunit alpha 4)
- KPNB1 (karyopherin subunit beta 1)
- NXF2B (nuclear RNA export factor 2B)
- AGFG1 (ArfGAP with FG repeats 1)
- NXT2 (nuclear transport factor 2 like export factor 2)
- CSE1L (chromosome segregation 1 like)
- IPO7 (importin 7)
- NXF3 (nuclear RNA export factor 3)
- DDX19B (DEAD-box helicase 19B)
- KPNA6 (karyopherin subunit alpha 6)
- KPNA2 (karyopherin subunit alpha 2)
- RAN (RAN, member RAS oncogene family)
- DDX19A (DEAD-box helicase 19A)
- NUP214 (nucleoporin 214)
- RCC1 (regulator of chromosome condensation 1)
- NUP35 (nucleoporin 35)
- NUP62 (nucleoporin 62)
- AGFG2 (ArfGAP with FG repeats 2)
- XPO1 (exportin 1)
- NUP107 (nucleoporin 107)
- RANBP3 (RAN binding protein 3)
- TNPO1 (transportin 1)
- KPNA1 (karyopherin subunit alpha 1)

Gene set: PMC7169781-TRA-18-362-s005.xlsx-IRF3 Translocation-Gene Name IRF3
Study: PMC7169781
